Factor: Hoxc6 (homeobox C6)
Species: Mus musculus
Database: ChIP-Atlas target genes
Method: ChIP-seq peaks within 1 kb of the transcription start site, averaged over public experiments; at most 1,000 genes are listed

Genes ranked by mean peak score (1000):
Xlr3b, Hdx, Prdm13, Gm4791, Hoxa4, Hoxc5, Dcun1d1, Ptger2, Cdh7, Degs1, Scn1a, Spag9, Fam181a, Tcim, Rpl3, Pgk1, Hoxc4, Hoxb1, Lpar1, Otx1, Snrpn, Slc9a9, Trp53bp1, Hoxd4, Npas4,
Slc25a1, Oacyl, Elmo2, Lysmd3, Stra6, 1810010H24Rik, Ptprz1, Snurf, Itgb8, Alyref2, Gnat3, Arfgef1, Map2k6, Schip1, Aven, Cdca7, Xlr3c, Actn4, Myo10, Abcg2, LTO1, Runx1t1, Zc3h12c, 6820408C15Rik, Cep112,
Septin3, Hoxb5, Hoxa5, Ascl1, Elavl4, Pcdhgc4, Prss1l, Atg4c, Dnah5, Acot7, Ypel1, Igsf23, Fgd4, Zkscan1, Hoxb4, Serpinb8, Dct, Vwde, Ccdc194, Kcnip2, Gem, Cpsf4l, Hoxa2, Prss1, Lars2,
Shroom2, Chrna9, Nedd9, Crp, Spp2, Wdr95, Srbd1, Stoml2, Stk32b, Ccdc60, Gcnt2, Tcerg1, Frmd4a, Ank2, Uts2b, Spink7, Tmcc1, Bhlhe22, Zcrb1, Pphln1, Hoxb3, C2cd5, Shisa3, Rcan2, Hes5,
Nr2f1, H6pd, Gspt1, Phc2, Slc39a14, Krt222, Crb1, Nell2, Insyn2b, Arfip1, Hsdl2, Grm8, Ifitm1, Rfx4, P2ry12, Flad1, Rif1, Dusp4, Sulf1, Med25, Elk1, Kpna2, Hes3, Fam135a, Poglut3,
Atf7ip2, Mad2l2, Draxin, Ngdn, Slc39a2, Vstm2l, Clasp2, Wdr6, Ctnna3, Ncald, Rufy3, Tcea1, Kbtbd6, Prr5l, Tcf12, Nap1l5, Foxa2, Cmtr1, Minar2, Mtss1, Atxn7l3b, Arhgap12, Fam110b, Sc5d, Tyw1,
Sbds, Hoxb8, Fhdc1, Olfm3, Nsg2, Xrcc5, Ttr, Tmem154, Asmt, Zfp503, Rerg, Zfp354b, Lrrtm3, Sdc4, Dis3l, Ermn, Slc44a3, Dnaja3, Trio, Arhgap15, Slco5a1, Ca14, Gsk3a, Mgat4c, Eci3,
4930550C14Rik, Zfp608, Slc9a6, Polr3h, Nr6a1, Zfp329, Sgpp1, Serinc5, Zc3h6, Rfx3, Prickle1, Cysltr1, Zfp945, Btla, Prr11, Akap19, Wdr41, Has3, Upp1, Kif3b, BC048671, Gm14393, Lypd8l, Sall4, Garre1,
Frzb, Arg1, Sall1, Drc3, Pcnx3, Map3k11, Bco1, Crnkl1, Ppm1b, Tshz3, Xkr7, Smim18, Ift46, Spg7, Gprin1, Akr1e1, Dynlt2a2, Dynlt2a3, Kdg4, Iqsec3, Tcte3, Phf21b, Tmem11, Gse1, Lhfpl2,
Ermardl1, Mcts1, Nemf, Lta4h, Limch1, Celsr3, Msl3l2, Prdm12, Sos1, Agfg1, Meis2, Ttc1, Prickle2, Osbpl9, Plcxd1, Krtap14, Rbm28, Poldip3, Rnf4, Rab28, Tgif1, Sumf1, Stat4, Dennd11, Spock2,
Usp44, Bag4, Got2, Cacng2, Zfp998, Ubr5, St3gal2, Rrp36, Phc1, Mapk6, Scrt1, Sfi1, Zeb2, Grid2ip, Myh13, Percc1, Dhx32, Nt5c3, Tom1l2, Oxnad1, Dph3, Golga7b, Dhrs3, Neurog2, Crygf,
Pdia6, Ermard, Eid2b, Lrrn2, Mad1l1, Cyp2j12, Uggt1, Gm5165, Ermardl2, Cox20, Dennd2c, BC028528, Tut1, Nr4a2, Tyk2, Ogfod3, Hexd, Dusp6, Skap2, Zfp473, Vrk3, Hibadh, Tmx1, Krt9, Zfp710,
Defb10, Slc35f2, Kmt5c, Tle4, Evl, Rarb, Rab27b, Egr2, Dntt, Slc1a1, Bmpr1b, Tubd1, Rps6kb1, Gadd45g, Lix1, Dok5, Nhlh2, Hoxb2, Med12, Etv1, Usp53, Osbp, Dennd4a, Celf3, Tmem178,
Rnf32, Lrguk, Zfp9, Rtbdn, C6, Abca6, Fabp7, Zbtb18, Rab40c, Fez1, Bach1, Reep3, Tagln3, Coq7, Cnpy1, Setd1b, Cfap58, Nyap2, Oip5, Nusap1, Nckap5, Nf2, Acot1, Tyr, Hdac4,
H2bc6, Gjc1, Gm7244, Zfp781a, Magi1, Tnks2, Slc27a2, Taar9, Urm1, Ndst4, Vit, Polr3gl, Pak3, Elmo1, Rap2b, Fzd2, Trim2, Gm6712, Gm3173, Sspn, Skida1, Dag1, Stk33, Tmem97, Insig1,
Mobp, Adam9, Vrtn, Or2y1f, Scn3a, Zfp667, Glipr1l1, Lrpap1, Upf3b, Pnn, Mib1, Ilkap, Msh5, Natd1, Angpt1, Igsf1, Sp5, Cux1, Ubr7, Hnrnpl, Tlk1, Iapp, Srrm4, Thsd4, Rasgef1c,
Marcks, Dgkh, Ptpn6, Klhl5, Cpap, Acsf3, Tbp, Khdc4, AB010352, Pou2f1, Mocs2, Hdac9, Gm8439, Cryzl2, Rprm, Zfp672, Epb41l5, Dnajc1, 2410137M14Rik, Ankrd40, Zswim1, Tcf7l2, Pou5f1, Rsph4a, Katnal1,
Fgfbp1, Calcrl, Yjefn3, Thra, Xrra1, Spcs2, Rapgef2, Liph, Hjurp, A730008H23Rik, Oasl1, Nfil3, Cacnb4, Ifna4, Rdx, Ranbp9, Tex14, Ptk7, Arhgef3, Nxph4, Glra1, Msi1, Lingo4, Tex26, Lrrn4,
Fer, Cdhr1, Drgx, Shisa7, Ago1, Mn1, Daxx, Thtpa, Tnfsfm13, Tnfsf12, Ptprf, Nmnat3, Mrpl33, Tbx18, Arhgef39, Tox, B3gat3, Btbd8, Zfhx4, Vamp9, Cdh6, Aktip, Zmynd8, Porcn, Rfx6,
Gbp9, Sh3pxd2a, Ppm1k, Ric8b, Slc46a3, Gpr21, Atat1, Cmklr2, Adam12, Zfp60, Or52ab7, Exoc1, Apcs, Defa6, Defa24, Med18, Ephb3, Kif21a, Dkk4, Tle6, Ints9, Hmbox1, Prok2, Mthfsl, Epc1,
Zfp97, Zfp33b, Shc4, Hipk2, Rasgrp3, Slc25a53, Gfod1, Dhx9, Alg8, Ddi2, Lpar6, Aunip, Apobec3, Rnf111, Mtg1, Tmem170, Plin3, Zfp318, Adcyap1, Acp6, Or14j5, Spryd4, Neil1, Atg10, Tsen34,
Mboat7, Sox6, Or9q2, Dsc2, Srpk2, Rgs12, Dyrk3, Elavl1, Tubb4b, Rab8b, Ccdc171, C1qtnf3, Mageh1, Mef2c, Gm51425, Bnc2, Ube2o, Scd1, Gpn3, Fam216a, Repin1, Ints14, Rev3l, Dcn, Baz1b,
Insm1, Atp6v0a1, Lpl, Ugt1a9, Serinc1, Evi5l, Atp6v1e2, Rxrg, Akr1c13, Rnf220, Ap3m2, Mbnl1, Btbd17, Btf3l4, Agtrap, Siah3, Tppp3, Cyp19a1, Shroom3, Rgs5, Jakmip2, Myt1, Mpp3, Map2, Mapkapk5,
Cipc, Ralgps2, Bcat1, Arpp21, Zbtb45, Gtf3c6, Proser1, Nhlrc3, Lamb3, Phf24, Pdlim3, 2310033P09Rik, Arhgap36, Vash1, Csn3, Pltp, Knl1, Abca7, Fbxo16, Kctd5, Armcx1, Zcchc8, Cenpc1, Nucks1, Idh1,
N4bp2, Msx2, Ubap1l, Zbed4, Cited4, Trp73, Akr1b1, Cped1, Radil, Mutyh, Gapvd1, Fgf23, Atxn7l1, Arvcf, Spred1, Nck1, Upk1a, Gm2237, Rfx1, Dclk1, Fbxl2, Rbfox2, Zfp382, Lin28b, Hmox1,
Foxd1, Col5a2, Tent2, Gpr12, Rap1b, Fign, Pde1a, Raet1d, Unk, Rnf44, Cd38, Clstn3, Tank, Arpc5l, Lpar4, Ssc5d, Trim23, Trappc13, Shld3, Slc31a2, Dipk1a, Anxa11, Cd160, Lrrtm2, Atp4a,
Rasl11b, Kctd1, Rdm1, Cer1, Cntn6, Entpd1, Nacc2, Kdm4a, Pkdcc, Nfam1, Sgo1, Esrrg, Cd244a, Tcea3, Zfp867, Zkscan14, Crct1, Chn1, Gid8, Dido1, Atp6v1c2, Prkrip1, Defb1, Ankrd6, Cdh20,
Slc40a1, Sash1, Mrfap1, Synm, Eif3f, Clec2l, Sbk1, Tcp11l1, Nhsl1, Dennd1b, Zyg11a, Ing3, Mrps28, Cacna1c, Tal1, Eef1akmt1, Rusf1, Tti2, Tma7, Ppp2r5d, Ino80d, Ccdc51, Armc3, Scd2, Rab11fip1,
Usp14, Tspyl4, Rai1, Lrrc3c, H3c6, Tpbg, Prkacb, Nxn, Zfp960, Etv3, Wfikkn1, Dleu7, Zbtb10, Or13c25, Arid3a, Spock3, Slc2a5, Ip6k2, Or14j2, Rnmt, Rbm4b, Mims1, Elavl2, Vps45, Tapbp,
Dmxl1, Hyi, Caml, Hspa8, Arhgap42, Grm3, Commd4, Gm5148, Rccd1, Enpep, Lrriq4, Lrrc34, Fgf15, Pik3r1, Unc13b, Thbs2, Echdc1, Eapp, Rcor1, Ddx39b, Wwtr1, Ankhd1, Atp6ap2, Zfp763, Rtn4,
Gm38396, Asah2, Scml4, Nudt15, Acp3, Rimbp2, Rcan1, Dynll1, Tesk2, Map3k12, Col13a1, Trim7, Tcf3, Vamp1, Smim43, H4f16, Stag3, Gpc2, Tlx3, Capn3, Tvp23b, Plch1, Tcf24, H2bc27, Hoxb9,
Rhpn2, Ppp1r10, Snap25, Pak2, Sntn, Agpat4, Tshz1, Gstm6, Qtman, Cep295nl, Lrp8, Gramd1a, Pwwp2b, Tbc1d16, Pbld2, Dapk3, Ccdc40, Trim63, Fam107a, Trim33, Sytl2, Chst15, Bahcc1, Zfand2a, Tbata,
Rbl2, Dusp23, Ptprq, Tpcn1, Kat6b, Fbxo15, Lhx3, Lefty1, Zmym6, Wdr45b, Ppt1, F2rl2, Pcbp4, Top3b, Tmem87b, Uqcrc1, Mynn, Pak1ip1, Iqschfp, Iqcj, Ccdc12, Adgra2, Sema5b, Ntng1, Lrp10,
Wdr17, Sptlc2, Lrrc52, Prkn, Pacrg, Mkrn2, Poc1a, Cep120, Cabp7, Pdpk1, Set, Myl4, Cdc27, Pcdhb16, Atg2a, Tvp23a, Siral2, Ttc23, Pafah1b2, Lsm4, Setd4, Ngef, Neu2, Cad, Thap4,
Slc45a3, Eps15, Ctso, Ube2e2, Pitrm1, Fam169a, Zfp345, 2900026A02Rik, Usp40, Fam110a, Eif4e1b, Prmt8, Kcnmb2, Stra6l, Trp53bp2, Ruvbl1, Rps6ka2, Israa, Elf2, Plekhb1, Cdh10, Spns1, Rnf187, Jam2, Il10,
Ccnj, Rpl13, Dpp6, Zfp949, Pick1, Cckar, Asl, Lmbr1, A2m, Dhcr7, Akirin2, Myt1l, Terf1, Stam, Postn, Slc25a25, Esrra, Zdbf2, Ss18l2, Lrrfip1, Gpr19, Dusp5, Cyb5r4, Gm3752, Bcar3,
Nr2f2, Herpud1, Tecrl, Smarca2, Trex1, Wwp1, Nin, Tbc1d17, Mbd3, Kcnk13, Akt1s1, Rbm25, Malsu1, Pccb, Chd7, Pipox, Has2, Maml1, Fbxw7, Shroom4, Clnk, Slx1b, Ppp2r5c, Atp5mg, Arrdc3,
Tcta, Rhoa, Araf, Tnfrsf19, Spata7, Prune1, Mindy1, Zc4h2, Rest, Mcf2, H1f2, Rab3gap1, Siglecl2, Sp2, Foxd4, Vmn2r12, Psme1, Cntnap2, Or14a257, Zscan10, Serpina3i, Polg, Ccnd3, Zfp536, Larp4,
Abcd2, Ctif, Traf6, Fam13a, Pvr, Hoxa1, Fignl1, Cep192, Amer1, Cic, Tmem65, Agk, Ttll11, Aftph, Steep1, Sin3a, Tceal3, Igf2bp3, Wipf1, Pum2, Dctd, Mettl23, Dmkn, Strn4, Rmi1,
Myh3, Hnrnpk, Gm1604b, Zfp143, Tspyl2, Srsf11, Rmnd5a, Itgb1bp1, Cpsf3, Naa10, Hnrnpc, Lima1, Zfp207, Atg4d, Inppl1, Atf7ip, Sox2, Ddx10, Ca3, 2310030G06Rik, Ubxn7, Nebl, Gm10406, Sypl2, Pja1
